PMC5678157-41598 2017 15347 MOESM7 ESM.xls-hiPSCs Vs hESCs down-Unnamed 0
Homo sapiens, Enrichr library Rummagene signatures

Study: PMC5678157
Set type: gene sets mined from supplementary tables of open-access papers
Resource: https://rummagene.com/

Labelled down (161):
NUP210, SRSF4, NCBP1, SEH1L, ATP5F1B, NUP155, EFTUD2, PCBP1, POLR2C, SNRPE, SNRPF, NUP58, SMC1A, SNRNP200, LSM2, SRSF9, PEX14, HNRNPA0, HNRNPC, NUP35, CRAT, SUGP1, SNRPD3, HNRNPH2, NUP88,
SNRPB2, PMVK, IDH2, HNRNPL, NUP43, FH, PDHX, CPSF7, ATP5PB, SF3B1, PRPF6, CKMT1A, HNRNPCL4, CCAR1, NXF1, CAT, PRPF4, POLR2L, PDK3, POLR2E, PEX11B, RBMX, SLC2A14, SRSF11, SNRPD2,
RANBP2, ACOX1, HNRNPA1L3, HNRNPD, ACAA2, ECI2, SDHA, RBM5, ATP5PD, DHX9, DHX38, PRODH, PTBP1, HNRNPA1, NUP62, NUP93, SNU13, METTL3, NUP153, PAPOLA, CSTF3, ALDH1B1, HADHA, SRSF3, HNRNPU,
CPSF3, CYC1, PHF5A, SF3A1, PIPOX, PDPR, ATP5F1A, HNRNPUL1, DDX23, HNRNPF, SF3A2, HADH, CSTF2, HNRNPA2B1, ACAT1, NUP50, TPR, UQCRH, HNRNPA3, HADHB, NUP214, SNRPD1, ETFB, SNRNP70, RNPS1,
CSTF1, SLC2A3, DLD, NUP205, ATP5ME, NUP54, HNRNPH1, HNRNPM, XPO1, PDP1, ECH1, UQCRHL, GTF2F2, RAE1, MAGOH, NDUFB6, NDUFA8, SRSF1, NUDT21, EIF4E, SNRPA1, U2AF2, ATP5F1D, CYCS, HACL1,
DLST, ATP5PO, SF3B3, POLR2H, NUP107, SF3B2, HNRNPK, NUP133, HNRNPCL1, CPSF2, SNRNP40, SF3A3, CPSF1, POLR2A, SDHB, CD2BP2, AAAS, SF3B5, SNRPA, NUP37, CPT2, P4HA1, HNRNPA1L2, CKMT1B, PABPN1,
HNRNPCL2, PRPF8, SLC2A1, DNAJC8, FUS, SF3B6, POLR2B, SNRPB, PDHB, U2AF1, KPNB1
